E-box binding
Rattus norvegicus, Gene Ontology annotations

Binding to an E-box, a DNA motif with the consensus sequence CANNTG that is found in the promoters of a wide array of genes expressed in neurons, muscle and other tissues.

Identifier: GO:0070888
Synonyms: E-box promoter binding
Parent terms: is a RNA polymerase II cis-regulatory region sequence-specific DNA binding
Aspect: molecular function
Evidence codes: IBA biological aspect of ancestor; IDA direct assay; IEA electronic annotation; IMP mutant phenotype; ISO sequence orthology; ISS sequence or structural similarity

Genes annotated directly (13):
- Atoh8 (atonal bHLH transcription factor 8): enables, IBA; IEA; ISO
- Clock (clock circadian regulator): enables, ISS; IBA; ISO
- Figla (folliculogenesis specific bHLH transcription factor): contributes to, ISO
- Hand2 (heart and neural crest derivatives expressed 2): contributes to, ISO | enables, IEA; ISO
- Hes1 (hes family bHLH transcription factor 1): enables, IDA PMID:19670267; IBA; IEA; ISO
- Myod1 (myogenic differentiation 1): enables, IDA PMID:11600477; ISS; ISO
- Neurod1 (neuronal differentiation 1): enables, IBA; ISO
- Neurod2 (neuronal differentiation 2): enables, ISS; IBA; ISO
- Neurog1 (neurogenin 1): enables, ISS; IBA; IEA; ISO
- Scx (scleraxis bHLH transcription factor): contributes to, ISO | enables, ISO
- Tcf21 (transcription factor 21): enables, ISS; IEA; ISO
- Tcf3 (transcription factor 3): contributes to, IDA PMID:19828133; ISO | enables, ISS; ISO
- Usf2 (upstream transcription factor 2, c-fos interacting): enables, IDA PMID:8576131; IMP (part of glucose mediated signaling pathway; part of positive regulation of transcription by RNA polymerase II) PMID:9890958; IEA; ISO

Genes annotated directly: enables, IBA (9):
Bhlhe22, Neurod4, Olig3, Neurog3, Olig1, Olig2, Atoh1, Bhlha15, Bhlhe23

Genes annotated directly: enables, ISO (15):
- Bhlhe41 (basic helix-loop-helix family, member e41)
- Cry1 (cryptochrome circadian regulator 1)
- Gata3 (GATA binding protein 3)
- Hif1a (hypoxia inducible factor 1 subunit alpha)
- Max (MYC associated transcriptional regulator X)
- Mybbp1a (MYB binding protein 1a)
- Neurog2 (neurogenin 2)
- Per1 (period circadian regulator 1)
- Prmt5 (protein arginine methyltransferase 5)
- Snai2 (snail family transcriptional repressor 2)
- Spz1 (spermatogenic leucine zipper 1)
- Srebf2 (sterol regulatory element binding transcription factor 2)
- Tal1 (TAL bHLH transcription factor 1, erythroid differentiation factor)
- Tfe3 (transcription factor binding to IGHM enhancer 3)
- Twist1 (twist family bHLH transcription factor 1)

Genes annotated directly: enables, IEA; ISO (10):
- Tfap4 (transcription factor AP-4)
- Tcf15 (transcription factor 15)
- Bmal2 (basic helix-loop-helix ARNT like 2)
- Ascl1 (achaete-scute family bHLH transcription factor 1)
- Ciart (circadian associated repressor of transcription)
- Usf1 (upstream transcription factor 1)
- Hdac1 (histone deacetylase 1)
- Snai1 (snail family transcriptional repressor 1)
- Ascl2 (achaete-scute family bHLH transcription factor 2)
- Ptf1a (pancreas associated transcription factor 1a)

Genes annotated directly: enables, ISS; ISO (11):
- Bmal1 (basic helix-loop-helix ARNT like 1)
- Bhlhe40 (basic helix-loop-helix family, member e40)
- Pparg (peroxisome proliferator-activated receptor gamma)
- Tcf4 (transcription factor 4)
- Tcf12 (transcription factor 12)
- Myc (MYC proto-oncogene, bHLH transcription factor)
- Mitf (melanocyte inducing transcription factor)
- Zeb1 (zinc finger E-box binding homeobox 1)
- Myog (myogenin)
- Ahr (aryl hydrocarbon receptor)
- Nr1d1 (nuclear receptor subfamily 1, group D, member 1)
